Organism: Homo sapiens
Source: Enrichr library Rummagene transcription factors
Set type: gene sets mined from supplementary tables of open-access papers
Resource: https://rummagene.com/

Genes (51):
- AKAP12 (A-kinase anchoring protein 12)
- AR (androgen receptor)
- ATF7 (activating transcription factor 7)
- BAZ2A (bromodomain adjacent to zinc finger domain 2A)
- CAPN7 (calpain 7)
- CBR4 (carbonyl reductase 4)
- CDYL2 (chromodomain Y like 2)
- CROT (carnitine O-octanoyltransferase)
- CS (citrate synthase)
- CTPS2 (CTP synthase 2)
- DCAF6 (DDB1 and CUL4 associated factor 6)
- DOP1B (DOP1 leucine zipper like protein B)
- ELL2 (elongation factor for RNA polymerase II 2)
- FASN (fatty acid synthase)
- GALNT7 (polypeptide N-acetylgalactosaminyltransferase 7)
- GRIN3A (glutamate ionotropic receptor NMDA type subunit 3A)
- GSPT1 (G1 to S phase transition 1)
- HOMER2 (homer scaffold protein 2)
- HOXB13 (homeobox B13)
- IFT57 (intraflagellar transport 57)
- LRRC41 (leucine rich repeat containing 41)
- MALT1 (MALT1 paracaspase)
- NUDT4 (nudix hydrolase 4)
- PITPNA (phosphatidylinositol transfer protein alpha)
- PPP2R3A (protein phosphatase 2 regulatory subunit B''alpha)
- PPP3CA (protein phosphatase 3 catalytic subunit alpha)
- PTER (phosphotriesterase related)
- RAB40A (RAB40A, member RAS oncogene family)
- RAB40AL (RAB40A like)
- RAB40B (RAB40B, member RAS oncogene family)
- RAB5B (RAB5B, member RAS oncogene family)
- SMPDL3A (sphingomyelin phosphodiesterase acid like 3A)
- SNX1 (sorting nexin 1)
- SPATS2 (spermatogenesis associated serine rich 2)
- SRC (SRC proto-oncogene, non-receptor tyrosine kinase)
- STEAP1 (STEAP family member 1)
- STEAP1B (STEAP family member 1B)
- STEAP2 (STEAP2 metalloreductase)
- TMBIM6 (transmembrane BAX inhibitor motif containing 6)
- TMSB4X (thymosin beta 4 X-linked)
- UBE2E3 (ubiquitin conjugating enzyme E2 E3)
- USP54 (ubiquitin specific peptidase 54)
- VMA22 (vacuolar ATPase assembly factor VMA22)
- WWC1 (WW and C2 domain containing 1)
- ZFX (zinc finger protein X-linked)
- ZNF174 (zinc finger protein 174)
- ZNF429 (zinc finger protein 429)
- ZNF493 (zinc finger protein 493)
- ZNF583 (zinc finger protein 583)
- ZNF600 (zinc finger protein 600)
- ZNF880 (zinc finger protein 880)

Gene set: PMC6307949-jci-129-122819-s120.xlsx-SupplementaryTable9-UW Cohort N 41 AR-V7 IHC Automated Digital Scoring Vs Gene Expression Log2 CPM AR
Study: PMC6307949
